Gene set: P300 27058665 Chip-Seq ZR-75-30cells Human
Species: Homo sapiens
Database: Enrichr library ChEA 2022
Study: PMID:27058665
Set type: target genes near binding peaks of a transcription factor in ChIP experiments
Resource: https://maayanlab.cloud/chea3/

Genes (1689):
FDPS, PEX16, PITRM1, PHLDB1, SYPL2, FKBP4, SPATS2L, MCAM, SPATA9, TCTN3, PAK1, RCN3, ABR, NCAPD3, B3GNT7, SH3BGRL3, LRRK1, SEMA6A, AKIRIN1, HK2, FBXO6, MCM10, USP47, TRIM8, VASN,
SNX5, AKT3, ZNF215, ANXA9, DPH2, STX3, PRCP, KLHL27, SDR16C5, ZSWIM5, ARID5B, WDTC1, TP53I13, ZIC2, ITGA4, DNAJC14, CDCP2, TMEM63A, HEPACAM, KIAA0513, RPL41, AP2A2, FXYD3, CAP1, SDHB,
KRT8, ZBTB8B, IL27RA, TMEM200B, RNF168, IGF2BP2, LRRC41, HTATIP2, HCST, PRKD2, PARP6, CAMTA1, RCC1, HNRNPR, LIPT2, GUCA2A, OTUD7B, BMP2, CLN6, GUCY1A2, CPSF6, PDSS1, TIPRL, FUCA1, COL11A1,
MYH10, CADM4, FBXL20, MTHFR, FOXN3, REPS1, MAPK1, GMEB1, TUFT1, SVIL, SLC39A13, MRGPRX3, CPT2, JUN, SMG1, CHORDC1, FHL3, KLHL21, STAT6, ABCC2, NR2F6, PTDSS2, WNT2B, PHF13, SLC48A1,
TRIO, IL4, LZTS1, TARBP1, ZHX1, RWDD3, OASL, BTBD1, NPPB, PDLIM1, FUBP1, CKB, FRYL, PYGO2, TARBP2, NBPF15, DHX9, CD55, ARHGAP29, MAPK6, PLEKHH2, MPRIP, ZBED11, GNAS, PLAUR,
CUL5, OAF, AHNAK2, PIPOX, CELF4, E2F2, BCAT1, DNAJC16, SNIP1, PELI2, BGLAP, ING2, UBIAD1, ANKRD33, LIN28A, PLA2G2E, TACC3, SLC16A8, PLEK2, RAP1A, PLAU, FNBP4, TM4SF20, WWC3, FOXK1,
LRCH1, ZC3H4, PANK4, ATP13A1, SH3BP2, PEA15, GPATCH4, SLC35C1, HIF1A, UBE2Q1, PGAM1, SLC1A4, SCN8A, MLXIP, SERPINH1, KIF21B, FOXO3, TTF2, CLDN25, UPF1, BEND3, SNRPE, SLC12A4, RCAN3, BCL10,
ISG20L2, CLK3, FST, USP45, GSTM1, MACF1, INHBA, CCT3, SQSTM1, ST6GALNAC3, NR3C2, KITLG, CIITA, HMGXB4, PHF1, CHST1, NRP2, CDC42EP2, LCOR, NHLH2, SATB2, KRT79, PFKFB3, ASAP3, ADAMTS15,
FRMD8, AK2, PLEKHN1, HCN3, BAMBI, TMEM229B, LRP11, GALE, TBC1D8, HPS6, SMAD6, FRRS1, QSER1, TPM4, MAP2K4, USP33, VSIG10L, HNRNPA1, KIF11, HSPA6, CTSW, DISP1, TRIM7, WDR25, IGFBP4,
HIPK2, ST6GALNAC5, MARCKSL1, PUS1, CAPZB, ZNF710, DNAJB4, AMBRA1, ENAH, VPS26B, MORN1, S100PBP, IL4R, CSF1, MYO1E, PHKA2, ITGBL1, PSMB4, CHD9, ASAP2, TULP3, DCUN1D2, KATNAL1, MAP3K11, POU3F1,
LSP1, ZBTB45, NMNAT2, PPP1R13B, MRPL43, TYSND1, HDAC7, TMEM109, ALDH3A2, PHC2, HABP2, CDC14A, MYSM1, MSX1, ZNF670, DNA2, NRP1, ZNF771, TBC1D2B, NTN4, ZFYVE16, ZNF91, NECAP2, DNAH2, CSDC2,
ABCB9, FRZB, LCK, ATP2A1, SMAGP, GPR12, SAC3D1, ADAMTS4, PXN, NETO2, S100A2, GTPBP1, ARHGEF19, SUN1, RAB43, HMGA1, GP1BA, PLXNB2, ARL6IP5, PEX10, SLC27A5, ZNF25, RGS7, KCNJ10, SMYD2,
VAMP3, FOXC2, ZNF385A, ZNF22, NR5A2, VIPR1, PEF1, PLA2G4F, LMO4, CD44, CASZ1, AGRN, ZNF362, SH3GLB1, TCF12, MTX1, ATXN2, CYP1A1, WDR77, TMEM169, ITIH4, MTPAP, TMEM167B, MMP14, MYBPH,
PATL1, SH2D3C, TRDMT1, LRP10, RHOQ, ACY3, ASH1L, PRKD1, MFSD2A, RIT1, STIL, OMA1, TUBB3, TMEM117, BSND, PPIE, SESN3, BCKDK, RPL22, TMX1, MLLT6, ITM2B, MAFK, RPL26, S1PR4,
USP22, GGA2, PTGES3, INTS3, PADI4, TBC1D12, SLC17A7, SSX2IP, PITPNM1, DNAJC11, XDH, SNTB2, INPP5B, DYNLT1, KCNJ5, NPR1, APLP1, DCAF11, GJB3, RIN2, LEPROT, HES1, SEMA4D, CCDC86, MGAT5B,
TSPO, RASSF3, SLC39A1, TSC22D2, PITPNM2, ID3, NUCKS1, CSK, CITED4, MGA, NIN, PRDM7, MESP1, CDC42EP5, YPEL3, KCNC1, SSU72, AGTPBP1, CARD16, LZTS2, PARK7, LPXN, FBXO2, ALKBH5, AIM2,
OPN3, PATZ1, TMEM200A, GTPBP2, MAGI3, HTT, EIF4G1, SAV1, NOC2L, SLC37A4, SDC3, MXRA8, PHIP, WLS, OSBPL9, B4GALT3, NAP1L4, PML, SCYL3, ILDR2, YIF1A, SYT6, CCNY, POLR3C, OR2C3,
SSH1, UBE2E3, TPM1, RPL5, ANKRD10, MRTO4, ANKRD13D, SOAT1, GRIK2, SERPINE2, EPB41, CPT1A, UBE2G1, GLTPD2, KREMEN2, MYO10, TAF13, SIK1, ZNF503, HES3, ZNF384, MTOR, DNAJB12, CCDC28B, CHD3,
ARPC5, GPCPD1, SERTAD4, METRN, CDCA8, NPHP4, MED15, AMIGO2, ARFGAP2, TNFRSF1A, MOGAT1, MAN1C1, ATXN7L2, GCGR, PPP1R9B, OR7G3, IGSF8, PRMT3, CR1L, RERE, CDHR2, DPM3, LRFN5, LUZP1, CNN3,
ATP1B1, GTF2A1, DHCR24, ANXA11, FAM53B, APLP2, PI15, CRNN, RRAGC, KDM1A, ARL4C, CLCN3, KIF1B, CHRM2, RPLP0, NES, MTR, NUDT13, HHIP, EEA1, FCER1G, PHGDH, PTPN11, MTF2, ITPRIPL2,
MUC5B, TOMM40L, MTF1, LAPTM5, IPO13, ATXN7L3, PRAME, TMCO4, ATAD3A, ZNF143, UBTF, KPNA6, LTBP3, GALNT14, PRPF40B, COX8A, MLLT10, CA6, EIF3I, YBX1, CALHM2, MYH13, SRC, SERINC2, MOCOS,
DDX20, NBL1, ZNF608, AURKAIP1, ALDH1L2, SLC2A1, TTL, DUSP12, OPTN, PDGFA, DAAM2, MYH9, GRHL3, UBQLN4, PIGV, RGS11, FBXO42, ILK, EIF4G2, MAPKAPK2, MYO1F, EBF3, UNC93B1, NOL9, BMI1,
MAPK8, VASP, NIPAL3, EPHX4, SLC2A13, UBE2L6, MARK1, IGSF3, DNMBP, PPIH, MBD3, WSB2, SLC9A1, TUBG2, DNAJC8, SGCB, FH, IARS2, SNX22, ETV2, MTMR11, EGR2, CLEC12B, SLC35F1, GLS,
GPR137B, CCDC137, SEC22B, COX6B2, NME2, ZCCHC17, GBF1, MGLL, CD109, FGGY, HOXD12, NUF2, CHMP4B, ATF3, TFEB, ERMAP, KSR2, STRAP, SPTBN2, SLC25A33, SAMD13, DDI2, MAP1S, HHIPL2, SNX27,
MFAP2, GLI1, KIF21A, GJD2, TAF3, ACADM, ADRB1, CD160, FAM78B, GPATCH3, TMEM39B, VCL, MSRB2, TMCC2, GADD45A, CREG1, KLF12, DDR2, ABCD2, SNAPC2, MIIP, TM2D1, ZNF763, TRIM47, NUDT8,
SUPV3L1, BHLHA9, PKNOX1, EIF4EBP2, NOLC1, ZNF438, UBE2T, RCN1, LPIN1, SF3A3, MOV10, BNC1, CLIC4, MAP7D1, PACSIN3, FOXJ2, AKR1A1, MGP, RPP30, SLC25A10, LNX1, WHAMM, HPCAL4, DBX1, LPCAT1,
HFM1, BICC1, ELK4, ICMT, UCN2, AKR1B15, NPAS4, PTPDC1, TRIM28, SRM, EDNRB, MNT, DENND1B, CACHD1, CYP11A1, EGLN1, ANTXRL, BCL9, ST3GAL4, HMGN2, ZBTB7B, DGKZ, OSCP1, PGD, SDC1,
DNAH1, TRIM11, SMS, SLC39A12, PBXIP1, S100A4, ME3, CLEC7A, RHOC, ZSCAN21, NFIA, NEDD9, CHD1L, KIAA1217, ADRA2A, EIF4B, HS2ST1, ETFA, SGPL1, MAP3K8, UBC, NADK, SLC16A1, EDN2, EFHD2,
SYDE2, SCARB1, SKI, GPR153, CD3E, CRCT1, RNF157, MIB2, FLVCR1, USP1, TNFSF18, TIRAP, S100A5, LRP5, GJC2, ZYG11B, RNASEL, PRDX1, RGMA, GGNBP2, IFI6, IGSF10, PDS5B, INF2, THAP3,
STON2, B3GALT2, CDC42SE1, ITPRIP, PLXNA2, SELENBP1, CYB561D1, RNF19B, FTH1, HPCA, PHTF1, ENSA, MED1, STX16, FAM131C, PPP1R14B, LIN7C, EPS8L2, CLDN16, GBP1, KDM5B, COMTD1, ARNT, IL22RA1, SFT2D2,
CDK1, LBR, ERN1, PHF21A, VPS13D, RANGAP1, KDELR2, TRIM33, TPD52, SLC4A2, CCDC33, FAM20C, TRIM62, CDK17, CUEDC2, HIVEP3, KIF26B, GNB1, STX12, CLSTN1, PC, EFNB2, RBBP4, PRMT8, GFAP,
EIF4G3, DDAH1, HPDL, ATAD3B, SYNC, IL24, STAMBPL1, SOBP, SYT11, PDP1, AP4B1, KLHL15, GPR157, UQCRH, SEC14L5, GIGYF2, SIX1, TSHZ1, ATN1, PLEKHG5, BHLHE41, UBE2L3, PITPNA, PSRC1, NPAS3,
LOXL4, DEAF1, RBM15, IVNS1ABP, DDHD1, PIGK, GFI1, IFI44L, PANK1, ATP10A, GBP3, TRAF1, FAM76A, RHBDL2, NDUFS2, ZSCAN20, LMNA, ANKRD50, ZFP42, ACTR1A, TRAM1, TIMP2, CMTM2, TNFSF9, BMP4,
SCAMP3, MRPS15, TNFRSF18, ATP11A, NUAK1, PRNP, PRPSAP2, DUSP14, CDC42EP3, SIRT3, AFAP1, VDAC2, CYB561, MLLT11, HAS2, RSPH3, HYI, DUSP16, NRAS, RXFP4, RGS4, RPS3, SLC16A4, GEMIN8, ULK1,
RCOR1, ISG15, SNX7, ZMYND11, SPATS2, ANGPTL4, KANK1, LOC93622, CHI3L2, ADORA1, MEN1, RBMXL1, GLIS1, PPP1R14D, LYSMD1, PRCC, CLIP4, SEMA3C, IL15RA, NT5C1A, F3, CPNE2, AVPI1, GABARAPL1, UBL3,
SORT1, ARL8A, PPM1J, DNTTIP2, HMCN1, ZBTB32, LDB1, CCDC62, DVL1, JAK1, ATE1, EHD4, ZNF740, SCYL2, MRPL37, ERF, ARHGAP33, ESYT1, THBS1, MCL1, KANK4, RELA, OR4F6, TTC13, MBNL2,
MBOAT2, OMD, USP48, IFITM2, HMGB1, TRNAU1AP, GLRX3, SRRM1, JAM2, PTBP2, PPP4R4, DFFA, TIGD3, PMEPA1, HHEX, WNT9A, UBE2J2, TSPAN14, RTKN, SARM1, KISS1, LRP4, PTPRF, SESN2, PDE3B,
MARK2, RAD54L, MFN2, BMPR1A, HMG20A, SLC38A1, CNBP, TXLNA, HDAC1, NT5C2, ABL2, ANP32A, PABPC1L, XPO4, FAF1, POMGNT1, ZEB2, WT1, ZMYND10, NASP, GHITM, HDGF, KIAA2013, TRIM3, HES4,
SDF4, ITGA10, F11R, PKP2, WNT6, GTSF1, TES, PPRC1, B4GALT2, ESPN, PFKP, TAF12, NEK7, SP1, NMNAT1, WASF2, PRKAA2, CD247, P4HA1, FZD2, DHDDS, PPCS, NSUN4, MAP3K10, WASF3,
PUSL1, POGK, SLC14A2, CLCC1, POU2F1, ALKBH8, EFNA1, CEP170, ATF6, NUP50, KCNC2, UCP2, ACE2, VWA1, SLC5A3, ADM, UBE4B, ECHDC2, PCDH10, FMO4, CNPY2, CDC7, S1PR1, TTLL7, CAPN2,
ARHGEF11, AJAP1, MAP3K1, H6PD, MUC2, MANEAL, PRKG1, CPEB2, BHLHE40, SGMS1, ABCB10, TMEM201, PRKCQ, PLEKHA1, SDC2, ENDOD1, ZFYVE9, DUSP1, CDK18, ELOVL1, KRT32, CCDC9, SEMA6C, ETS1, SLC7A1,
ACSL3, AGAP3, FBXL15, NFRKB, NUAK2, OR2AK2, SMURF2, RDX, HS3ST3B1, NEDD4L, SFPQ, PRKAA1, RAC1, MIER1, PLD5, RRBP1, EFNA3, LMF1, BTBD19, GCLM, CLDND2, NAA40, CCND1, NTN3, KRTAP4-8,
HHAT, PPIA, KCNH4, SIK3, FCRLB, BAZ1A, PTMA, TCP11L1, TGFBR3, MYO1C, EEIG2, BSDC1, AQP5, FHL2, DNASE1, FARP2, FGF3, TARS2, GNG3, ATP13A2, DDX59, BARX2, ATP1A1, TPRG1L, CLIC1,
KLF5, RALGPS2, ZBTB41, KLF6, CFLAR, SLC29A3, KRT7, MEOX2, RER1, DFFB, DBNDD1, DCN, KIAA1671, CDC123, PABPC4, AMFR, AVPR1B, S100A16, E2F7, PNPLA2, ACOT7, ANKRD13C, MAPK3, LIN54, UBE2Z,
ACAP3, PDZK1, CEBPB, PDCD11, NDUFB8, SERTAD2, GNAI3, CHUK, ZBTB40, LDLRAP1, FAM111A, LGALS3, B3GAT1, SLC30A7, TOE1, CRIP2, ANKLE1, IRF6, FJX1, ZNF496, ATP8A1, TNFRSF14, ZNF436, GNB2, PDZD8,
MANSC1, TLR5, RPL11, RNF130, PPP1R12C, DDOST, EVPL, EPHB2, HCN1, MYT1, ATXN2L, EFR3B, KCNH8, PAFAH1B1, HKDC1, CCDC80, TCN1, DAPK3, SFN, IFFO2, XPNPEP1, FKBP2, TXNRD1, RFX8, RNASEH2C,
EHBP1L1, NFATC4, EGLN2, CCDC6, USP24, NF2, ABCC4, SERGEF, SYT12, TRIM63, GNG12, RAVER2, ANKIB1, TRAPPC3, MYBPC2, MAST2, TMEM179B, DMAP1, RHCG, MAP4K2, B4GALNT1, HMGCL, DHRS12, EHD1, GZF1,
RNF6, FAM20B, THOC6, TANK, KLRC4, BTBD3, GMFB, PRG3, PMVK, FOXJ3, FOXF1, MAP3K14, GAB2, AHCYL1, LSM10, HSPG2, LRRIQ3, AKAP8, DACH1, ATP6V0B, CHAD, GPT2, KLF9, ARF1, KCNJ16,
LIN9, TBX3, MYOM3, FADS3, ZNF3, NHSL3, PARD3, LRRC8D, MYCBP, ZNF281, PTMS, CAMK2A, RNF126, THY1, ARHGAP40, AGXT2, KCNB1, RSU1, DOT1L, SF1, SLC35D1, SALL1, CAPRIN1, MEAF6, PIP4K2A,
TMEM121, IFT25, ETV6, WNK1, ZNF687, EMP1, INPPL1, CLNS1A, MUL1, ST8SIA4, CDC42BPA, PKDCC, OPN4, CSGALNACT2, PIK3R3, PCMT1, RND3, AHCTF1, DCAF8, RNF220, PRPF38B, YTHDF2, CAMK2N1, ART4, TARDBP,
STK11, FCGR2A, MAP3K6, TSPAN18, TALDO1, CSRNP1, LRRC28, FBXW4, PHACTR4, DCAF6, CD276, KLC1, PRMT6, EPC1, ITPK1, SIK2, ST13, TMEM50A, GPRIN1, MYO18A, PNKP, MXI1, TJP1, MADD, ANKRD54,
PLCG1, PGM1, ROBO4, KYNU, MAP1LC3C, PYGO1, FOXD3, STMN1, FBXO33, PI4K2A, DNAJC6, LSAMP, MGRN1, LYPLA2, WNT11, SRGAP1, WDR47, ZIC1, ANPEP, KPNA3, B3GAT3, CSRP3, AGL, ZNF521, CDR2,
HNRNPUL2, TAGLN2, UNC13A, S100A6, PNMT, SLC44A3, MKI67, COL5A3, WEE1, NAB2, LPAR3, CKAP4, ZBTB17, HOXC9, RGS2, ACTN2, DENND4B, PNPLA3, SETD1B, SLC22A15, LRIG3, UFC1, PADI3, AGTRAP, NFYB,
FOS, HSPB8, UPF2, LRIG2, NAIF1, SRP54, ARHGEF17, SLC38A2, ADIPOR1, ERRFI1, PLOD1, CLSPN, SCN3B, NBPF1, CTBS, CARM1, IDH3A, NFE2L2, POLR1B, NPAS2, ARID1A, DRAP1, MCRS1, PTHLH, BUB3,
NR1H3, TRNP1, SULT2B1, MAP1LC3B2, ATG12, HCRTR1, POMT1, DIP2C, UBE2QL1, ARMC9, CEBPE, HP1BP3, RAC2, GALNT2, YARS2, SMAD9, LRFN4, BCL2L15, CCDC34, BCR, PTPN14, CITED1, EHF, LRP8, CREM,
ZC3H12A, DSTYK, ARHGAP17, PTGFR, BACE2, ZNF20, LONP1, PSMB2, SCCPDH, KRT19, CALM2, PANK3, PDXK, PAFAH2, EI24, RNF11, ATP8B2, USF1, TDRD3, RPL27A, EXTL1, SUV39H2, CNOT12, SH2D5, FERMT3,
TTC19, CHID1, PRC1, SSBP3, DHRS3, GOLGA7B, ABCA1, LAMC1, CALCOCO2, STK38L, RYBP, DMXL2, ZSWIM6, EPHA2, SLC2A3, MEX3A, COL5A1, SLC4A9, TMPRSS5, COL1A1, MECR, CACNA1S, INTS6, GPR161, CNOT2,
TMEM216, CMTM6, MCOLN3, TMEM53, PADI6, SMAD1, ZG16, CCDC85C, PXDN, COL13A1, SOCS6, PDIK1L, TTC39C, NNMT, EMP2, CLMN, GPR3, DCDC2, IRS2, PNRC2, TNFRSF10D, TBCC, PUM1, NEK5, DPH5,
BPNT1, LAMB3, ZNF567, SEPHS1, BCAN, GTF2B, SLK, ABCD3, CD151, CDK2AP1, RNPC3, MEX3C, PRDM2, TUBA1A, HERC4, FAM13C, HOXC8, DDX23, KRT80, TMEM51, ZMIZ1, PCBP2, UCK2, PRPH, CLDN22,
TM9SF3, TCEA1, PYCR2, ELAVL3, TRIM67, CD1D, TRIM6-TRIM34, TXN2, CLPB, UBL4B, CCDC18, ADD3, KDM4A, SMAD7, SH3PXD2B, THRA, RPRD2, ADCY3, RAP2B, PRDM10, THRAP3, TSPAN4, SERPINA1, SLC7A5, SMG7,
CISD1, PDE4B, RASSF8, ITPKC, GPR179, MAGOH, ARHGAP12, FBXO11, ZNF516, SLC6A9, RBM15B, POU4F1, SART1, MVP, COL9A2, FBXL8, STK25, VAT1, TEAD1, EGLN3, KHDRBS1, HSPA5, SPATA6, CRTC2, MEF2D,
TIAL1, RNF169, SREBF1, SACK1F, HELZ, EFNA4, CNN2, PLA2G1B, ISL1, PARD6G, ZBTB48, SCNN1A, NCAM1, ATP1B3, UBAP2L, ROR1, IER5, KCTD3, CAB39, GON4L, WDR37, BBC3, TFAP4, FOXK2, PTP4A2,
DLG5, SLC25A16, GNG2, TTR, GSK3A, ALG14, SYTL1, KIF5B, TMEM222, ZNF697, DHTKD1, ZBTB47, SP9, TEAD4, OPRD1, AP2M1, RNPEP, MMP17, ANKLE2, YBX2, SERBP1, CMPK1, ASGR1, ZCCHC2, PDF,
REEP3, CTTNBP2NL, LRRC8C, BUD13, SPSB1, BCAR3, PALM3, KLHDC8A, WAC, SOS2, CFI, ZMYM6, STIP1, SPNS2, PSEN2, HEYL, CACNB3, CSRNP2, AP2B1, GBP2, PSAP, LUM, VAV3, CCNL2, SPRY2,
ENO1, PNPLA8, ZNF236, PLEKHO1, TMEM205, PICALM, BLOC1S1, PLEKHM2, DYRK2, RCOR2, FRAT1, ACSS3, PTGFRN, MIA3, ELMO1, IGF1R, CDCA4, CCDC73, DOCK7, B9D1, RUNX3, CRIM1, GSTZ1, CALM1, OAT,
TMC6, THUMPD2, PER1, SMAP2, WDR26, ZBTB44, SCN4A, HIVEP1, YPEL5, EYA3, NCOA4, TMEM80, DEGS1, DNAJC7, ADAM15, AVEN, PREX1, CADM1, RCC2, EDARADD, MAML2, STIM2, SHC1, LDLR, PRSS23,
PPP2R1B, ANK3, SLC2A5, HAGHL, RBBP6, IFI44, LRRC42, PDX1, DOCK9, PPT1, SOX15, PLCD3, SHE, MRC2, ALDH9A1, IQCC, STK40, PI4KB, ZMYM4, GMPR2, HTR1D, ST3GAL3, CHKA, AHDC1, ANKRD52,
PAQR4, GRK5, IL10, APH1A, RIMKLA, ALG6, MYBL2, HIVEP2, DNM3, SPEN, ACADVL, TMEM54, PHRF1, KAZALD1
